transport along microtubule
Danio rerio, Gene Ontology annotations

The movement of organelles or other particles from one location in the cell to another along microtubules, driven by motor activity.

Identifier: GO:0010970
Synonyms: establishment of localization by movement along microtubule; movement along microtubule
Parent terms: is a microtubule-based movement; is a cytoskeleton-dependent intracellular transport; is a microtubule-based transport
Child terms with annotated genes: axo-dendritic transport (20); intraciliary transport (22); organelle transport along microtubule (27)
Aspect: biological process
Evidence codes: IBA biological aspect of ancestor; IEA electronic annotation

Genes annotated directly (2):
- dync1i2a (dynein, cytoplasmic 1, intermediate chain 2a): involved in, IBA
- dync1i2b (dynein, cytoplasmic 1, intermediate chain 2b): involved in, IBA

Genes annotated directly: involved in, IEA (4):
- kif1aa (kinesin family member 1Aa)
- kif1ab (kinesin family member 1Ab)
- kif1b (kinesin family member 1B)
- kif3a (kinesin family member 3A)

Further genes annotated to more specific terms (58):
kif17 htt arl8a arl8ba ift88 rhot2 dynlt2b ift57 ndel1a borcs5 stard9 trak1a arl8bb arhgap21b wdr19 psen2 stau2 kif5c dtnbp1a vamp7 ift172 si:ch211-235m3.5 ift20 kifbp dync2h1
tulp3 ift46 ift74 daw1 wdr35 bicdl2 dync2li1 mgarpa mgarpb clstn1 ift122 kif23 trim46b rhot1a kif16bb dync2i1 cep131 ndel1b dctn2 ift140 ift54 vezt tmem201 ttc21a spast
ift56 trim46a ift70 ttc21b kif5aa mfn2 bicdl1 tmem108
